Organism: Rattus norvegicus
Source: Rat Genome Database disease ontology annotations
Evidence codes: ISO sequence orthology

Genes annotated directly (145):
- Acta1 (actin, alpha 1, skeletal muscle): ISO from ClinVar PMID:25741868
- Actb (actin, beta): ISO from ClinVar PMID:25741868
- Actg1 (actin, gamma 1): ISO from ClinVar PMID:22366783
- Adamts2 (ADAM metallopeptidase with thrombospondin type 1 motif, 2): ISO from ClinVar PMID:28492532
- Adss1 (adenylosuccinate synthase 1): ISO from ClinVar PMID:25741868
- Alms1 (ALMS1, centrosome and basal body associated protein): ISO from ClinVar PMID:28492532
- Ankrd11 (ankyrin repeat domain 11): ISO from ClinVar PMID:17576681
- Arid1b (AT-rich interaction domain 1B): ISO from ClinVar PMID:10361086
- Armc9 (armadillo repeat containing 9): ISO from ClinVar PMID:17576681
- Ash1l (ASH1 like histone lysine methyltransferase): ISO from ClinVar PMID:25741868
- Asxl1 (ASXL transcriptional regulator 1): ISO from ClinVar PMID:25741868
- Asxl2 (ASXL transcriptional regulator 2): ISO from ClinVar PMID:27693232
- Atm (ATM serine/threonine kinase): ISO from ClinVar PMID:17344846
- Atp1a3 (ATPase Na+/K+ transporting subunit alpha 3): ISO from ClinVar PMID:25741868
- Bicd2 (BICD cargo adaptor 2): ISO from ClinVar PMID:28492532
- Braf (B-Raf proto-oncogene, serine/threonine kinase): ISO from ClinVar PMID:16439621
- Brca2 (BRCA2, DNA repair associated): ISO from ClinVar PMID:25741868
- Btd (biotinidase): ISO from ClinVar PMID:25741868
- Cacna1a (calcium voltage-gated channel subunit alpha1 A): ISO from ClinVar PMID:10371528
- Cc2d2a (coiled-coil and C2 domain containing 2A): ISO from ClinVar PMID:19574260
- Cdk13 (cyclin-dependent kinase 13): ISO from ClinVar PMID:25741868
- Cdkl5 (cyclin-dependent kinase-like 5): ISO from ClinVar PMID:18414213
- Champ1 (chromosome alignment maintaining phosphoprotein 1): ISO from ClinVar PMID:25741868
- Chd3 (chromodomain helicase DNA binding protein 3): ISO from ClinVar PMID:25741868
- Chd5 (chromodomain helicase DNA binding protein 5): ISO from ClinVar PMID:25741868
- Chd7 (chromodomain helicase DNA binding protein 7): ISO from ClinVar PMID:18505430
- Chd8 (chromodomain helicase DNA binding protein 8): ISO from ClinVar PMID:25741868
- Chrnb2 (cholinergic receptor nicotinic beta 2 subunit): ISO from ClinVar PMID:26467025
- Chrnd (cholinergic receptor nicotinic delta subunit): ISO from ClinVar PMID:25741868
- Chrne (cholinergic receptor nicotinic epsilon subunit): ISO from ClinVar PMID:25741868
- Cntnap1 (contactin associated protein 1): ISO from ClinVar PMID:25741868
- Col11a1 (collagen type XI alpha 1 chain): ISO from ClinVar PMID:23967202
- Col11a2 (collagen type XI alpha 2 chain): ISO from ClinVar PMID:24033266
- Col17a1 (collagen type XVII alpha 1 chain): ISO from ClinVar PMID:16199547
- Col1a2 (collagen type I alpha 2 chain): ISO from ClinVar PMID:11288717
- Col5a1 (collagen type V alpha 1 chain): ISO from ClinVar PMID:28492532
- Crebbp (CREB binding lysine acetyltransferase): ISO from ClinVar PMID:25741868
- Creld1 (CRELD disulfide isomerase 1): ISO from ClinVar PMID:25741868
- Dnm2 (dynamin 2): ISO from ClinVar PMID:16227997
- Dok7 (docking protein 7): ISO from ClinVar PMID:16794080
- Dync1h1 (dynein cytoplasmic 1 heavy chain 1): ISO from ClinVar PMID:25741868
- Dysf (dysferlin): ISO from ClinVar PMID:17698709
- Ecel1 (endothelin converting enzyme-like 1): ISO from ClinVar PMID:23261301
- Efemp1 (EGF-like fibulin extracellular matrix protein 1): ISO from ClinVar PMID:28492532
- Ep300 (EP300 lysine acetyltransferase): ISO from ClinVar PMID:25741868
- Ets1 (ETS proto-oncogene 1, transcription factor): ISO from ClinVar PMID:25741868
- Fat1 (FAT atypical cadherin 1): ISO from ClinVar PMID:25741868
- Fat4 (FAT atypical cadherin 4): ISO from ClinVar PMID:25741868
- Fgfr1 (Fibroblast growth factor receptor 1): ISO from ClinVar PMID:16757108
- Fkrp (fukutin related protein): ISO from ClinVar PMID:25741868
- Foxc2 (forkhead box C2): ISO PMID:11371511
- Foxf1 (forkhead box F1): ISO from ClinVar PMID:15520767
- Gatad2b (GATA zinc finger domain containing 2B): ISO from ClinVar PMID:25741868
- Gba1 (glucosylceramidase beta 1): ISO from ClinVar PMID:10079102
- Gli3 (GLI family zinc finger 3): ISO from ClinVar PMID:28492532
- Gria3 (glutamate ionotropic receptor AMPA type subunit 3): ISO from ClinVar PMID:29016847
- Hnrnpk (heterogeneous nuclear ribonucleoprotein K): ISO from ClinVar PMID:25741868
- Hsd17b4 (hydroxysteroid (17-beta) dehydrogenase 4): ISO from ClinVar PMID:24033266
- Huwe1 (HECT, UBA and WWE domain containing E3 ubiquitin protein ligase 1): ISO from ClinVar PMID:25741868
- Ighmbp2 (immunoglobulin mu DNA binding protein 2): ISO from ClinVar PMID:14681881
- Itpr1 (inositol 1,4,5-trisphosphate receptor, type 1): ISO from ClinVar PMID:12824425
- Kansl1 (KAT8 regulatory NSL complex subunit 1): ISO from ClinVar PMID:25741868
- Kat6b (lysine acetyltransferase 6B): ISO from ClinVar PMID:25741868
- Kcna1 (potassium voltage-gated channel subfamily A member 1): ISO from ClinVar PMID:23349320
- Kcnq5 (potassium voltage-gated channel subfamily Q member 5): ISO from ClinVar PMID:25741868
- Kif1a (kinesin family member 1A): ISO from ClinVar PMID:25741868
- Kif7 (kinesin family member 7): ISO from ClinVar PMID:25741868
- Klhl7 (kelch-like family member 7): ISO from ClinVar PMID:25741868
- Kmt2a (lysine methyltransferase 2A): ISO from ClinVar PMID:22795537
- Kmt2d (lysine methyltransferase 2D): ISO from ClinVar PMID:21280141
- Kras (KRAS proto-oncogene, GTPase): ISO from ClinVar PMID:17056636
- Lrrk2 (leucine-rich repeat kinase 2): ISO from CTD PMID:31174552
- Magel2 (MAGE family member L2): ISO from ClinVar PMID:25473036
- Map2k2 (mitogen activated protein kinase kinase 2): ISO from ClinVar PMID:16439621
- Mccc2 (methylcrotonyl-CoA carboxylase subunit 2): ISO from ClinVar PMID:25741868
- Mecr (mitochondrial trans-2-enoyl-CoA reductase): ISO from ClinVar PMID:17576681
- Med12 (mediator complex subunit 12): ISO from ClinVar PMID:25741868
- Mefv (MEFV innate immunity regulator, pyrin): ISO from ClinVar PMID:10090880
- Mitf (melanocyte inducing transcription factor): ISO from ClinVar PMID:10578055
- mt-Atp6 (ATP synthase 6, mitochondrial): ISO from ClinVar PMID:27450679
- Mvk (mevalonate kinase): ISO from ClinVar PMID:10369261
- Myh11 (myosin heavy chain 11): ISO from ClinVar PMID:25741868
- Mylk (myosin light chain kinase): ISO from ClinVar PMID:25741868
- Myo18b (myosin XVIIIb): ISO from ClinVar PMID:28492532
- Myo7a (myosin VIIA): ISO from ClinVar PMID:18181211
- Nalcn (sodium leak channel, non-selective): ISO from ClinVar PMID:25741868
- Ngly1 (N-glycanase 1): ISO from ClinVar PMID:16199547
- Nipbl (NIPBL, cohesin loading factor): ISO from ClinVar PMID:15146186
- Nus1 (NUS1 dehydrodolichyl diphosphate synthase subunit): ISO from ClinVar PMID:25741868
- Opa1 (OPA1, mitochondrial dynamin like GTPase): ISO from ClinVar PMID:12036970
- Orc1 (origin recognition complex, subunit 1): ISO from ClinVar PMID:25741868
- Pdcd10 (programmed cell death 10): ISO from ClinVar PMID:15543491
- Pdhb (pyruvate dehydrogenase E1 subunit beta): ISO from ClinVar PMID:25741868
- Pigq (phosphatidylinositol glycan anchor biosynthesis, class Q): ISO from ClinVar PMID:16199547
- Pmp22 (peripheral myelin protein 22): ISO from ClinVar PMID:26467025
- Polg (DNA polymerase gamma, catalytic subunit): ISO from ClinVar PMID:11431686
- Ppp2r1a (protein phosphatase 2 scaffold subunit A alpha): ISO from ClinVar PMID:25741868
- Ptpn11 (protein tyrosine phosphatase, non-receptor type 11): ISO from ClinVar PMID:11704759
- Puf60 (poly-U binding splicing factor 60): ISO from ClinVar PMID:25741868
- Qrich1 (glutamine-rich 1): ISO from ClinVar PMID:25741868
- Rad21 (RAD21 cohesin complex component): ISO from ClinVar PMID:25741868
- Rad51 (RAD51 recombinase): ISO from ClinVar PMID:25741868
- Rit1 (Ras-like without CAAX 1): ISO from ClinVar PMID:23791108
- Rnaseh1 (ribonuclease H1): ISO from ClinVar PMID:25741868
- Rps6ka3 (ribosomal protein S6 kinase A3): ISO from ClinVar PMID:25741868
- Rtn2 (reticulon 2): ISO from ClinVar PMID:25741868
- Ryr1 (ryanodine receptor 1): ISO from ClinVar PMID:25741868
- Ryr2 (ryanodine receptor 2): ISO from ClinVar PMID:23861362
- Scn4a (sodium voltage-gated channel alpha subunit 4): ISO from ClinVar PMID:1310898
- Scnn1b (sodium channel epithelial 1 subunit beta): ISO from ClinVar PMID:25741868
- Sdha (succinate dehydrogenase complex flavoprotein subunit A): ISO from ClinVar PMID:28492532
- Setd2 (SET domain containing 2, histone lysine methyltransferase): ISO from ClinVar PMID:25741868
- Setd5 (SET domain containing 5): ISO from ClinVar PMID:25741868
- Sin3a (SIN3 transcription regulator family member A): ISO from ClinVar PMID:25741868
- Ski (Ski proto-oncogene): ISO from ClinVar PMID:23023332
- Slc22a5 (solute carrier family 22 member 5): ISO from ClinVar PMID:11715001
- Slc2a1 (solute carrier family 2 member 1): ISO from ClinVar PMID:21832227
- Slc35c1 (solute carrier family 35 member C1): ISO from ClinVar PMID:25741868
- Smarca4 (SWI/SNF related BAF chromatin remodeling complex subunit ATPase 4): ISO from ClinVar PMID:25741868
- Sos1 (SOS Ras/Rac guanine nucleotide exchange factor 1): ISO from ClinVar PMID:17143282
- Sox6 (SRY-box transcription factor 6): ISO from ClinVar PMID:25741868
- Sox9 (SRY-box transcription factor 9): ISO from ClinVar PMID:25741868
- Spen (spen family transcriptional repressor): ISO from ClinVar PMID:25741868
- Stra6 (signaling receptor and transporter of retinol STRA6): ISO from ClinVar PMID:19839040
- Syne1 (spectrin repeat containing nuclear envelope protein 1): ISO from ClinVar PMID:25741868
- Syt1 (synaptotagmin 1): ISO from ClinVar PMID:25741868
- Tab2 (TGF-beta activated kinase 1/MAP3K7 binding protein 2): ISO from ClinVar PMID:25741868
- Tbck (TBC1 domain containing kinase): ISO from ClinVar PMID:25741868
- Tbl1xr1 (TBL1X/Y related 1): ISO from ClinVar PMID:28492532
- Th (tyrosine hydroxylase): ISO from ClinVar PMID:20056467
- Tk2 (thymidine kinase 2): ISO from ClinVar PMID:12682338
- Tor1a (torsin family 1, member A): ISO from ClinVar PMID:25741868
- Tpm2 (tropomyosin 2): ISO from ClinVar PMID:22832343
- Trappc9 (trafficking protein particle complex subunit 9): ISO from ClinVar PMID:25741868
- Trmu (tRNA mitochondrial 2-thiouridylase): ISO from ClinVar PMID:19732863
- Trrap (transformation/transcription domain-associated protein): ISO from ClinVar PMID:25741868
- Tuba1a (tubulin, alpha 1A): ISO from ClinVar PMID:25741868
- Tubb6 (tubulin, beta 6 class V): ISO from ClinVar PMID:25741868
- Twnk (twinkle mtDNA helicase): ISO from ClinVar PMID:25741868
- Unc80 (unc-80 subunit of NALCN channel complex): ISO from ClinVar PMID:28492532
- Usp9x (ubiquitin specific peptidase 9, X-linked): ISO from ClinVar PMID:25741868
- Ypel3 (yippee-like 3): ISO from ClinVar PMID:25741868
- Zfp148 (zinc finger protein 148): ISO from ClinVar PMID:27964749
- Zfp292 (zinc finger protein 292): ISO from ClinVar PMID:25741868
- Zmiz1 (zinc finger, MIZ-type containing 1): ISO from ClinVar PMID:25741868

Genes annotated directly: ISO from ClinVar (22):
Aff2, Ank2, Cic, Dyrk1a, Flna, Hnrnpu, Kdm1a, Lama1, Map2, Mbd5, Ophn1, Pcdh19, Phf8, Pmpcb, Scn8a, Set, Slc6a2, Stt3a, Tcf4, Topors, Ube2a, Utrn

Further genes annotated to more specific terms (14):
Ube3b, Rab3gap1, Phox2a, Slc26a2, Brpf1, Pnpla6, Colec11, Myh10, Kif5c, Rpl10l, Cdh23, Masp1, Smarca2, Zfhx4

Disease: ptosis
An eye disease characterized by the drooping or falling of the upper or lower eyelid.
Identifier: DOID:0060260
Synonyms: blepharoptoses; blepharoptosis; drooping eyelid; Eyelid Ptoses; eyelid ptosis
Parent terms: is a eyelid disease
Child terms with annotated genes: Baraitser-Winter syndrome (2); congenital ptosis (9); Ohdo syndrome (4); 3MC syndrome 2 (3); congenital fibrosis of the extraocular muscles 2 (1); Oliver-McFarlane syndrome (1); jaw-winking syndrome (2); Intellectual Developmental Disorder with Dysmorphic Facies and Ptosis (2)
